Organism: Homo sapiens
Source: Enrichr library Elsevier Pathway Collection
Set type: genes taking part in a curated pathway
Resource: http://www.transgene.ru/disease-pathways/

Genes (10):
- FOSL1 (FOS like 1, AP-1 transcription factor subunit)
- FOSL2 (FOS like 2, AP-1 transcription factor subunit)
- IVL (involucrin)
- JUND (JunD proto-oncogene, AP-1 transcription factor subunit)
- KLK5 (kallikrein related peptidase 5)
- KLK7 (kallikrein related peptidase 7)
- PRKCH (protein kinase C eta)
- STS (steroid sulfatase)
- SULT2B1 (sulfotransferase family 2B member 1)
- TGM1 (transglutaminase 1)

Gene set: X-Linked Ichthyosis
